Organism: Rattus norvegicus
Source: Gene Ontology annotations
Aspect: biological process
Evidence codes: IDA direct assay; ISO sequence orthology

Genes annotated directly (2):
- Mir145 (microRNA 145): involved in, IDA PMID:19542014
- Mir182 (microRNA 182): involved in, IDA PMID:28259995; ISO

GO term: negative regulation of vascular associated smooth muscle cell dedifferentiation
Any process that stops, prevents or reduces the frequency, rate or extent of vascular smooth muscle cell dedifferentiation.
Identifier: GO:1905175
Synonyms: down regulation of vascular smooth muscle cell dedifferentiation; down-regulation of vascular smooth muscle cell dedifferentiation; downregulation of vascular smooth muscle cell dedifferentiation; negative regulation of vascular smooth muscle cell dedifferentiation
Parent terms: is a negative regulation of cellular process; is a negative regulation of developmental process; is a regulation of vascular associated smooth muscle cell dedifferentiation
Regulates: negatively regulates vascular associated smooth muscle cell dedifferentiation
